Organism: Rattus norvegicus
Source: Gene Ontology annotations
Aspect: biological process
Evidence codes: ISO sequence orthology

Genes annotated directly: involved in, ISO (5):
Ins2, Slc22a13, Ugt1a9, Ugt1a8, Ncor1

Further genes annotated to more specific terms (44):
Dbi, Ubr4, Sirt1, Trib3, Insig1, Apoc1, Cop1, Etfbkmt, Mir204, Plin5, Insig2, Brca1, Appl2, Acacb, Fmo2, Akt1, Ceacam1, Acadvl, Mir185, Erlin2, Mir30c1, Mir214, Fmo4, Acadl, Pink1,
Sirt4, Sox9, Kif12, Cyp7a1, Cnr1, Pibf1, Mir342, Dgat2, Angptl4, Mir132, Wdtc1, Apoc3, Mir199a2, Dcaf5, Fmo1, Mfsd2a, Mir30c2, Erlin1, Klhl25

GO term: negative regulation of fatty acid metabolic process
Any process that stops, prevents, or reduces the frequency, rate or extent of the chemical reactions and pathways involving fatty acids.
Identifier: GO:0045922
Synonyms: down regulation of fatty acid metabolic process; down-regulation of fatty acid metabolic process; downregulation of fatty acid metabolic process; negative regulation of fatty acid metabolism
Parent terms: is a regulation of fatty acid metabolic process; is a negative regulation of lipid metabolic process; is a negative regulation of small molecule metabolic process
Regulates: negatively regulates fatty acid metabolic process
Child terms with annotated genes: negative regulation of fatty acid biosynthetic process (27); negative regulation of fatty acid oxidation (19)
